Organism: Drosophila melanogaster
Source: FlyEnrichr library GO Biological Process GeneRIF
Set type: genes linked to the term through PubMed papers that mention both

Genes (12):
Cbp80, Hira, fz, AGO3, piwi, chif, Atg6, Cdc7, Su(var)205, asf1, pk, aub

Set: DNA amplification (GO:0006277)
